# Golgi to plasma membrane transport

Organism: Gallus gallus
Source: Gene Ontology annotations
Aspect: biological process
Evidence codes: IBA biological aspect of ancestor; IEA electronic annotation; ISS sequence or structural similarity

The directed movement of substances from the Golgi to the plasma membrane in transport vesicles that move from the trans-Golgi network to the plasma membrane. Golgi to plasma membrane transport precedes exocytosis.

Genes annotated directly (1):
- RAB10 (RAB10, member RAS oncogene family): involved in, ISS

Genes annotated directly: involved in, IBA (8):
- EXOC1 (exocyst complex component 1)
- EXOC8 (exocyst complex component 8)
- GGA2 (golgi associated, gamma adaptin ear containing, ARF binding protein 2)
- GGA3 (golgi associated, gamma adaptin ear containing, ARF binding protein 3)
- LLGL1 (LLGL1, scribble cell polarity complex component)
- LLGL2 (LLGL2, scribble cell polarity complex component)
- LOC422308 (exocyst complex component 1-like)
- STXBP5L (syntaxin binding protein 5 like)

Genes annotated directly: involved in, IEA (9):
C16orf62, STEAP2, EXOC4, SEC16A, EXOC6B, COMMD1, EXOC2, SORT1, EXOC6

Genes annotated directly: involved in, IBA; IEA (4):
- ARFGEF2 (ADP ribosylation factor guanine nucleotide exchange factor 2)
- CCDC93 (coiled-coil domain containing 93)
- GGA1 (golgi associated, gamma adaptin ear containing, ARF binding protein 1)
- RABEP1 (rabaptin, RAB GTPase binding effector protein 1)

Further genes annotated to more specific terms (19):
AMN, ANK3, BLZF1, GOLGA4, GOLGA7, GOLPH3, GOLPH3L, KRT18, NSF, OPTN, PHAF1, PREPL, RAB11FIP3, RAB26, RAB31, RAB34, SPTBN1, SYS1, VAMP7

Identifier: GO:0006893
Synonyms: Golgi to plasma membrane vesicle-mediated transport
Parent terms: is a post-Golgi vesicle-mediated transport; is a vesicle-mediated transport to the plasma membrane
Child terms with annotated genes: Golgi to plasma membrane protein transport (23)
